# Rosette_leaf

Organism: Homo sapiens
Source: Enrichr library Jensen TISSUES
Set type: genes or proteins expressed in a tissue or cell type
Resource: http://tissues.jensenlab.org/

Genes (11):
- ABI2 (abl interactor 2)
- DHPS (deoxyhypusine synthase)
- RPN1 (ribophorin I)
- ACAA1 (acetyl-CoA acyltransferase 1)
- PCYT1B (phosphate cytidylyltransferase 1B, choline)
- HADHB (hydroxyacyl-CoA dehydrogenase trifunctional multienzyme complex subunit beta)
- GLI3 (GLI family zinc finger 3)
- ACAA2 (acetyl-CoA acyltransferase 2)
- EIF5A (eukaryotic translation initiation factor 5A)
- PCYT1A (phosphate cytidylyltransferase 1A, choline)
- CCT2 (chaperonin containing TCP1 subunit 2)
